Organism: Drosophila melanogaster
Source: FlyEnrichr library GO Biological Process GeneRIF Predicted zscore
Set type: genes predicted for the term from their co-expression with genes already linked to it

Genes (74):
18w, bowl, ci, Cip4, Cirl, ck, crb, CtBP, dally, DCP2, dia, dlp, drpr, Dys, ec, EcR, ed, esg, Fas3, fra, fz2, GEFmeso, Gli, gukh, insc,
Inx2, jing, jvl, kel, klar, kon, kug, l(2)gl, LanB1, mew, mib1, mys, N, nkd, Nrg, Nrx-IV, p130CAS, Pak, Pcf11, peb, pk, PlexA, PlexB, Ptp10D, puc,
pyd, Rac2, rhea, Rme-8, robo2, Rok, rols, sano, scb, sdk, shg, sinu, Slik, Socs36E, tkv, Tnks, Tollo, trn, ttk, vari, vn, wnd, Wnt5, zip

Gene list: myoblast migration (GO:0051451)
